Mrap2
Mus musculus, miEAA, miRTarBase mature

microRNAs (4):
mmu-miR-362-3p, mmu-miR-329-3p, mmu-miR-574-5p, mmu-miR-466i-3p
